Gene list: Cardiopulmonary Arrest
Species: Homo sapiens
Database: Enrichr library DisGeNET
Set type: genes associated with a disease
Resource: https://www.disgenet.org

Genes (13):
LAMP2 TNF INS IL18 GPX4 TSPYL1 DYNLL1 SLC25A20 TRPM4 CCL5 IFNG ITPR1 ABCC8
